Organism: Homo sapiens
Source: ChEA3 tissue library, muscle
Content: genes co-expressed with the factor in samples of this tissue

Co-expressed genes (300):
APOD DCDC2C MIA ALLC DTX1 ADGRB1 ENTPD2 DAZ2 PODNL1 FOXD2 C4B KIAA1755 FMO1 PTGDS ITGB4 MAG FGFBP2 C4A FOXS1 SAP25 LRRC71 LAG3 SIPA1 CLDN1 MICALL2
GLI1 CC2D1A RP5-1052I5.2 RP11-613E4.5 SLCO1C1 CD22 LHFPL6 SIN3B AC011515.2 RAB3IL1 LTBP3 PLEKHB1 NAPSB VIT AC090954.5 GSDMD PHYHIP CYGB PLEKHA4 RP4-800G7.2 GSN TAC1 MIR1199 PLK5 TMEM198B
RNASET2 OLFML2B PAPLN ARHGEF25 MAP3K6 SLC26A10P EVL MMP28 HLA-DRB5 GJB2 TRIB2 GCGR FAM156B TNS2 ZMYND15 TNFRSF14 PALM3 OAF RAB4B KCNIP1 FES LENG8 TSPAN11 PHLDB1 EML3
PRCD RP11-325P15.1 PCOLCE RP4-666O22.3 CROCC LCAT CST3 CACNA2D4 TTLL3 ENKD1 THBS4 PKDCC FAM20C TAGAP MAP3K12 CCS WFDC1 POM121L9P PCED1A LCNL1 CSAD AL589743.1 NR2F2 TAF1C KCNK17
GNRH1 RARG SPON2 ARHGEF1 ACCS PTCH2 FCGRT ECRG4 PRELP ADCY3 SIGIRR EFNB1 INSRR DEF6 SAXO4 LTBP4 CFAP410 ARAP1 ST6GALNAC6 CYS1 CDK5RAP3 INAFM1 MPPED1 GDPD3 DENND6B
C2 GGT5 IQSEC3 HIC1 AL513122.1 POU2AF3 TCIRG1 SMARCD2 SERPING1 APBB3 IRF3 ATP13A2 PCDH8 LRCH4 MXRA8 PPT2-EGFL8 C1RL RGCC PRB2 CYBC1 HAUS7 LRCOL1 FAM193B DNM1 TRIM47
SHROOM1 TMEM204 NFATC4 MAN2C1 SSBP4 PRRT2 RHBDF1 TRAC PLA2G6 CPLX1 FAM20A MAPK11 C1S COLEC12 RARRES1 ITGB7 RABL2A ARHGAP33 EYA2 ADAM33 PRRT1 ARHGAP4 QTRT1 CHKB ELOCP20
IGFBP6 RASSF2 CALHM2 OMD IDUA C2CD4D LIME1 ANGPTL7 LY6E BRME1 SHFL KLHDC8A RP11-467J12.4 ABTB1 FGFR1 CIDEB PGBDF MTMR9LP CTDSP1 SNX1 NME3 C1R PCDHGC3 SOCS1 PLVAP
ZCCHC24 ZFP36L2 TWIST2 CXXC1 FZD2 ZNF488 GIGYF1 IGFBP4 NADK RP11-157J24.1 CDK10 ITPR3 PCGF2 CCNL2 NPDC1 RGL1 ZNF251 CDC42EP5 AC008746.10 PAGR1 GHDC LRRC75B ZDHHC1 CDO1 NUMBL
HSD17B11 TCN2 PTPN18 LGALS3 SORBS3 DTX3 STAT2 FAXDC2 PNMA8B TSPAN4 CBLN3 ANKDD1A TNFRSF1A DAZ4 EGFL8 VILL PEAR1 TSNAXIP1 ADA2 C3 ARMH1 SFRP5 TEPSIN ZNF862 APOL1
LYZL1 MZF1 CLEC11A RTP5 CD81 RECQL5 THEM5 MTMR11 PODN NR2F1 PLXDC1 DHRS3 PLEKHO2 OGFR TMCO4 LRRN4CL DEPP1 PLAAT4 COL9A3 ADGRD1 OSBPL5 SLC17A7 HLA-E EGLN2 NHLRC4
HLA-DPB1 MXD4 CACNB3 MRGPRF PHLDA3 COL16A1 SLC16A11 CYTH3 NRXN2 TFAP2E CTSO HLA-DMA BDKRB2 GNPTG TMEM91 PARP10 FHIP1B CIMAP1B CDC42EP4 SOD3 CAMK2N1 TNFSF12 DAZ1 GSTM5 RUSC1

Transcription factor: NR1H3 (nuclear receptor subfamily 1 group H member 3)
